Organism: Homo sapiens
Source: DIANA-TarBase v9

Targets supported by PAR-CLIP (135):
ACOT8, AHNAK, ANKRD50, AREL1, ARFIP2, ARHGEF39, ARIH1, ATF1, ATF7IP, ATP6V0E1, BRD10, BRWD1, C18orf54, CAMSAP2, CAPNS1, CCDC117, CCNG1, CCNI, CDC40, CERS2, CHD1, CLINT1, CNBP, COPB1, CPEB4,
CREBBP, CREBL2, CSNK1G2, CTSA, CTSC, CUX1, CXCR4, CXXC1, DDX17, DDX24, DNAJA1, DROSHA, DSG2, EGLN1, EPC2, FADS1, FAM107B, FBXW7, FEM1C, FRA10AC1, FXN, GINM1, GNPAT, HECTD1, HERC4,
HIRA, HUWE1, HYCC1, HYPK, JADE2, KIF19, LDHA, LMO4, LOC112694756, LRCH1, MAN1A2, MAP7D2, MAPKAP1, MATR3, MBNL1, MBTD1, MCCC2, MDM2, MFF, MMADHC, MOB3A, MSH6, MT-ND1, MTDH, NAB2,
NDUFA9, NDUFS2, NFATC3, NRDC, NUFIP2, PAFAH1B2, PI4KB, PIGC, PLAA, POLR1B, POU2F1, PPP1R9B, PPP3CA, PRPF8, PRUNE1, PSMD11, PTGR3, RAB5A, RFX7, RGP1, RHOBTB2, RLIM, RTF1, RWDD2B, SAMD9,
SEC24C, SESN1, SFT2D2, SLC25A3, SOS1, SUGP2, TENT2, TENT5C, TKT, TM2D2, TMEM245, TNKS2, TNRC6A, TNS2, TONSL, TUBGCP4, U2SURP, UBA6, UBE2E1, UCK1, UTP14A, VIRMA, VPS54, WDR43, WIPF2,
WNK1, YWHAE, ZBED6, ZBTB34, ZFAND5, ZNF121, ZNF134, ZNF43, ZNF652, ZNF678

microRNA: hsa-miR-4435
